# cholecystokinin

Organism: Homo sapiens
Source: Harmonizome dataset GeneRIF Biological Term Annotations
Set type: biological term
Association: gene-biological term associations from literature-supported statements describing functions of genes
Measurement: association by literature curation

Genes (8):
- GHRL (ghrelin and obestatin prepropeptide)
- CCK (cholecystokinin)
- PYY (peptide YY)
- SLCO1B3 (solute carrier organic anion transporter family member 1B3)
- RREB1 (ras responsive element binding protein 1)
- CCKAR (cholecystokinin A receptor)
- ADRB3 (adrenoceptor beta 3)
- CCKBR (cholecystokinin B receptor)
